# GOBP_REGULATION_OF_PHOSPHATASE_ACTIVITY

Organism: Homo sapiens
Source: MSigDB 2026.2.Hs, GO biological process

regulation of phosphatase activity

Members (10):
- ARPP19 (cAMP regulated phosphoprotein 19)
- BMP2 (bone morphogenetic protein 2)
- CDK5RAP3 (CDK5 regulatory subunit associated protein 3)
- CHP1 (calcineurin like EF-hand protein 1)
- CHP2 (calcineurin like EF-hand protein 2)
- EPM2A (EPM2A glucan phosphatase, laforin)
- MAST3 (microtubule associated serine/threonine kinase 3)
- MTMR9 (myotubularin related protein 9)
- PPP1R17 (protein phosphatase 1 regulatory subunit 17)
- URI1 (URI1 prefoldin like chaperone)

Exact source: GO:0010921
